Structure: adult central brain
Species: Drosophila melanogaster
Database: Alliance of Genome Resources curated wild-type expression
Description: Adult brain excluding the optic lobes. This consists of the cerebrum and the gnathal ganglion.
Identifier: FBbt:00047887
Synonyms: midbrain
Parent terms: is a central brain; part of adult brain
Child terms with annotated genes: adult cerebrum (468); adult gnathal ganglion (126); adult central brain astrocyte-like glial cell (1); adult subesophageal zone (164)
Further genes annotated only to more specific terms: 523

Genes expressed here (10):
- mim (missing-in-metastasis): (adult stage, in situ reporter) PMID:36067766
- pHCl-1 (pH-sensitive chloride channel 1): (adult stage, northern) PMID:12390512
- pHCl-2 (pH-sensitive chloride channel 2): (adult stage, northern) PMID:12390512
- Eh (Eclosion hormone): (pharate adult stage, in situ reporter) PMID:32408174
- BHD (Birt-Hogg-Dube): (adult stage, northern) PMID:12390512
- Dysb (Dysbindin): (adult stage, immunohistochemistry) PMID:22049342
- SecCl (Secretory chloride channel): (adult stage, northern) PMID:12390512
- Rdl (Resistant to dieldrin): (adult stage, northern) PMID:12390512
- Lcch3 (Ligand-gated chloride channel homolog 3): (adult stage, northern) PMID:12390512
- RluA-1 (RluA pseudouridine synthase 1): (adult stage, in situ reporter) PMID:33028630
